papillary thyroid carcinoma
Danio rerio, Alliance of Genome Resources disease annotations

A differentiated thyroid gland carcinoma that is characterized by the small mushroom shape of the tumor which has a stem attached to the epithelial layer and arises from the follicular cells of the thyroid gland.

Identifier: DOID:3969
Synonyms: familial nonmedullary thyroid cancer; nonmedullary thyroid carcinoma; NONMEDULLARY THYROID CARCINOMA, PAPILLARY; PACT; papillary carcinoma of the thyroid gland; papillary carcinoma of thyroid
Parent terms: is a differentiated high-grade thyroid carcinoma; is a papillary adenocarcinoma
Evidence codes: IEA electronic annotation

Associated genes (40):
- ctnnb2 (catenin, beta 2): marker via orthology, IEA based on CTNNB1 (Hsa)
- wdr3 (WD repeat domain 3): implicated via orthology, IEA based on WDR3 (Hsa)
- tp53 (tumor protein p53): implicated via orthology, IEA based on TP53 (Hsa)
- brd4 (bromodomain containing 4): marker via orthology, IEA based on BRD4 (Hsa)
- minpp1b (multiple inositol-polyphosphate phosphatase 1b): implicated via orthology, IEA based on MINPP1 (Hsa)
- srgap1a (SLIT-ROBO Rho GTPase activating protein 1a): implicated via orthology, IEA based on SRGAP1 (Hsa)
- plaua (plasminogen activator, urokinase a): marker via orthology, IEA based on PLAU (Hsa)
- mycb (MYC proto-oncogene, bHLH transcription factor b): marker via orthology, IEA based on MYC (Hsa)
- lef1 (lymphoid enhancer binding factor 1): marker via orthology, IEA based on LEF1 (Hsa)
- cdh1 (cadherin 1, type 1, E-cadherin (epithelial)): marker via orthology, IEA based on CDH1 (Hsa)
- ccnd1 (cyclin D1): marker via orthology, IEA based on CCND1 (Hsa)
- atm (ATM serine/threonine kinase): implicated via orthology, IEA based on ATM (Hsa)
- nras (NRAS proto-oncogene, GTPase): implicated via orthology, IEA based on NRAS (Hsa)
- xrcc1 (X-ray repair complementing 1): implicated via orthology, IEA based on XRCC1 (Hsa)
- si:dkey-30c15.12 (si:dkey-30c15.12): marker via orthology, IEA based on CDH1 (Hsa)
- myca (MYC proto-oncogene, bHLH transcription factor a): marker via orthology, IEA based on MYC (Hsa)
- rap1gapa (RAP1 GTPase activating protein a): marker via orthology, IEA based on RAP1GAP (Hsa)
- rrs1 (ribosome biogenesis regulator 1 homolog): implicated via orthology, IEA based on RRS1 (Sce)
- runx3 (RUNX family transcription factor 3): marker via orthology, IEA based on RUNX3 (Hsa)
- hrasb (HRas proto-oncogene, GTPase b): implicated via orthology, IEA based on HRAS (Hsa)
- cbx7b (chromobox 7b): marker via orthology, IEA based on CBX7 (Hsa)
- nkx2-1 (NK2 homeobox 1): implicated via orthology, IEA based on NKX2-1 (Hsa)
- camk2n1a (calcium/calmodulin dependent protein kinase II inhibitor 1a): marker via orthology, IEA based on CAMK2N1 (Hsa)
- plaub (plasminogen activator, urokinase b): marker via orthology, IEA based on PLAU (Hsa)
- rxrga (retinoid x receptor, gamma a): marker via orthology, IEA based on RXRG (Hsa)
- tpm3 (tropomyosin 3): marker via orthology, IEA based on TPM3 (Hsa)
- camk2n2a (calcium/calmodulin dependent protein kinase II inhibitor 2a): marker via orthology, IEA based on CAMK2N1 (Hsa)
- cat (catalase): marker via orthology, IEA based on CAT (Hsa)
- cbx7a (chromobox 7a): marker via orthology, IEA based on CBX7 (Hsa)
- braf (B-Raf proto-oncogene, serine/threonine kinase): implicated via orthology, IEA based on BRAF (Hsa), Braf (Mmu); IEA based on BRAF (Hsa)
- habp2 (hyaluronan binding protein 2): implicated via orthology, IEA based on HABP2 (Hsa)
- kmt2d (lysine methyltransferase 2D): implicated via orthology, IEA based on KMT2D (Hsa)
- rap1gapb (RAP1 GTPase activating protein b): marker via orthology, IEA based on RAP1GAP (Hsa)
- minpp1a (multiple inositol-polyphosphate phosphatase 1a): implicated via orthology, IEA based on MINPP1 (Hsa)
- foxe1 (forkhead box E1): implicated via orthology, IEA based on FOXE1 (Hsa)
- rxrgb (retinoid X receptor, gamma b): marker via orthology, IEA based on RXRG (Hsa)
- ctnnb1 (catenin beta 1): marker via orthology, IEA based on CTNNB1 (Hsa)
- srgap1b (SLIT-ROBO Rho GTPase activating protein 1b): implicated via orthology, IEA based on SRGAP1 (Hsa)
- camk2n1b (calcium/calmodulin dependent protein kinase II inhibitor 1b): marker via orthology, IEA based on CAMK2N1 (Hsa)
- hrasa (HRas proto-oncogene, GTPase a): implicated via orthology, IEA based on HRAS (Hsa)
